Gene list: abnormal heart right atrium morphology
Species: Mus musculus (genes given as human orthologs)
Database: Harmonizome dataset MPO Gene-Phenotype Associations
Description: any structural anomaly of the right upper chamber of the heart (Mammalian Phenotype Ontology, MP_0003922)
Link: http://www.informatics.jax.org/searches/Phat.cgi?id=MP:0003922
Set type: phenotype
Association: gene-phenotype associations from phenotyping studies of knockout mice
Measurement: association by various assays depending on phenotype

Genes (23):
- CRKL (CRK like proto-oncogene, adaptor protein)
- FGFR2 (fibroblast growth factor receptor 2)
- GATA5 (GATA binding protein 5)
- GRK2 (G protein-coupled receptor kinase 2)
- HIF3A (hypoxia inducible factor 3 subunit alpha)
- JARID2 (jumonji and AT-rich interaction domain containing 2)
- KLF3 (KLF transcription factor 3)
- MEF2C (myocyte enhancer factor 2C)
- MYH10 (myosin heavy chain 10)
- MYO18B (myosin XVIIIB)
- NKX2-5 (NK2 homeobox 5)
- PIKFYVE (phosphoinositide kinase, FYVE-type zinc finger containing)
- POPDC1 (popeye domain cAMP effector 1)
- POPDC2 (popeye domain cAMP effector 2)
- RAF1 (Raf-1 proto-oncogene, serine/threonine kinase)
- SEMA3A (semaphorin 3A)
- SEMA3D (semaphorin 3D)
- SHOX2 (SHOX homeobox 2)
- SPEG (striated muscle enriched protein kinase)
- SRSF10 (serine and arginine rich splicing factor 10)
- TBX3 (T-box transcription factor 3)
- TBX5 (T-box transcription factor 5)
- TCF21 (transcription factor 21)
